Organism: Homo sapiens
Source: ChEA3 tissue library, lymphatic
Content: genes co-expressed with the factor in samples of this tissue

Co-expressed genes (300):
ZNF143, THOC5, RTTN, HYLS1, USP39, ZNF654, ZNF225, ZNF420, LIN9, HACE1, SLC4A1AP, DYM, FUBP1, ZNF530, BIVM-ERCC5, SMG8, VPS33A, INTS14, PMF1-BGLAP, NHEJ1, DCTN1, NCAPH2, WDR47, NUP107, NCBP1,
TBC1D7, ZSCAN20, NSMCE2, PRIMPOL, RNF8, ELP1, ZNF35, PTDSS1, SUPT20H, MAT2B, TRMT2B, MRPS10, TDRD3, ZBTB49, PSRC1, ZFP30, BECN1, STAMBP, VPS50, TOR1AIP1, NUP160, NAE1, FANCE, TDRD7, ZNF227,
ZNF136, GRIN2C, FBXO38, THRAP3, MIER1, RFX3, TSLIG2, ARPC4-TTLL3, ATP5MF-PTCD1, RP1-130H16.18, PSME1, ZNF34, SLC25A12, NRBP1, VWA2, PACRGL, SCFD1, OPTN, SNAPC3, NPHP4, DALRD3, THYN1, TRAIP, UBR2, RTF2,
SPSB4, PRPH, ENOX1, ZNF236, NUP155, COG2, CDKN3, RP11-762I7.5, TSTD2, TRAPPC13, CDC27, DDX23, INTS8, SAAL1, RP11-578F21.6, ZNF222, ABCB7, ZFP37, MCF2, DERL1, SUCO, PRELID2, ZNF461, RP5-874C20.8, RBBP5,
CTD-2192J16.17, SENP1, HDAC8, SPMIP6, RP11-730G20.2, INTS9, POLR1B, RP11-497J7.2, WASHC3, SMARCAD1, INTS4, ZFP1, AQP11, MED23, INMT-MINDY4, ARMC9, GNL3L, RP11-146E13.5, TH, TRAV16, FIP1L1, RBM41, GRIK5, RAD51, CDK5RAP1,
PFN4, BST2, METTL4, CCNE2, EPO, ZNF346, DHX40, AMPD1, TAF2, PABPN1L, S100A6, RASGEF1C, DEFB124, FRMPD4, LYG1, DDX10, MSH2, HBS1L, RBM34, EFNA3, RECQL, GART, RP11-296A16.1, USP37, IGHV5-51,
POLD3, MED24, APOBEC3H, NUP88, LRRC23, HCFC2, UBR1, SLC67A2, ACTR5, RMC1, MYL2, TMEM234, B3GALNT2, PAPSS1, TRAV8-2, UMPS, TMEM59, MON1A, MRE11, NEK11, PSMC3IP, ING4, PTPRN, GEMIN5, PYROXD2,
RFC1, HCN2, CHD4, ZNF833P, SLC26A7, NARF, P2RX4, ASIP, VCP, ACTR3, KATNAL2, MARS1, ZNF576, SEMA6C, MRPS22, ZNF823, IGLV8-61, WDR11, AC007192.4, POLR3D, MPHOSPH6, AP3B1, GNB3, ZNF202, CIP2A,
DNAJA2, ZNF234, ANKRD27, TGS1, CNGB1, LXN, ZSCAN29, PRMT2, SLN, UBA6, PGC, ZNF235, NFRKB, RIOK2, GFAP, PLEKHA7, BCCIP, GLYATL2, FGF16, LA16C-60H5.7, BBS9, ZNF283, SAFB, PPP1R3F, GOSR2,
RAP1GDS1, PSME3, SAXO6, SPIN2A, TFPT, PRMT1, ALKBH3, FANCB, MFGE8, CFAP46, CIDECP1, TEX264, IPMK, RNF41, NEMP2, RNF25, SYN1, NDC1, PTCD3, CTD-2369P2.10, UBE2F, KCNK2, PRKAR1A, TRAF3IP2, NAALADL1,
RANGAP1, RAD54B, PCYT1B, B4GALNT3, UNC45B, POLA1, CUTC, INTS10, MSH3, ZNF622, LGALS12, LOC102724594, EIF2B3, ACOXL, ANKZF1, IFT27, QNG1, CPSF6, ETFDH, RSPRY1, TRMT61B, CEP78, CKAP2, CNTLN, CBFB,
S100A9, CHEK2, MLH1, CEP85, BSPRY, VBP1, RBBP8, KRABD3, TRPM7, SUGP1, RNF20, TMBIM6, ATP7A, SAE1, FAIM2, PPP1R21, NUP133, SLC35A1, ACAP1, CDC45, SV2A, GET3, METTL9, ZZZ3, ATAD5

Transcription factor: ZNF45 (zinc finger protein 45)
